Organism: Mus musculus
Source: Enrichr library miRTarBase 2017
Set type: experimentally supported targets of a microRNA
Resource: http://mirtarbase.mbc.nctu.edu.tw/

Genes (24):
- Bicd1 (BICD cargo adaptor 1)
- Spry1 (sprouty RTK signaling antagonist 1)
- ZNF778
- Hycc2 (hyccin PI4KA lipid kinase complex subunit 2)
- Akt3 (Akt serine/threonine kinase 3)
- Zbtb5 (zinc finger and BTB domain containing 5)
- Insig1 (insulin induced gene 1)
- Yy1 (YY1 transcription factor)
- Pigt (phosphatidylinositol glycan anchor biosynthesis, class T)
- Bace1 (beta-site APP cleaving enzyme 1)
- Mrpl35 (mitochondrial ribosomal protein L35)
- Cav2 (caveolin 2)
- Eps15 (EGFR pathway substrate 15)
- Lactb2 (lactamase, beta 2)
- Hif3a (hypoxia inducible factor 3, alpha subunit)
- Hdac4 (histone deacetylase 4)
- Scap (SREBF chaperone)
- C5ORF52
- Rsad1 (radical S-adenosyl methionine domain containing 1)
- Prr5l (proline rich 5 like)
- C15ORF62
- Cisd2 (CDGSH iron sulfur domain 2)
- Sparc (secreted acidic cysteine rich glycoprotein)
- Mcl1 (myeloid cell leukemia sequence 1)

Gene set: mmu-miR-29c-3p
